tRNA wobble adenosine to inosine editing
Aspergillus nidulans FGSC A4, Gene Ontology annotations

The process in which an adenosine at position 34 of a tRNA is post-transcriptionally converted to inosine. The wobble nucleoside of the tRNA sequence  (position 34) corresponds to the first position of the anticodon.

Identifier: GO:0002100
Parent terms: is a tRNA wobble base modification; is a adenosine to inosine editing
Aspect: biological process
Evidence codes: IEA electronic annotation

Genes annotated directly (1):
- ANIA_04093 (tRNA-specific adenosine deaminase): involved in, IEA
